thiamine pyrophosphate transmembrane transporter activity
Drosophila melanogaster, Gene Ontology annotations

Enables the transfer of thiamine pyrophosphate a substance from one side of a membrane to the other.

Identifier: GO:0090422
Synonyms: thiamine diphosphate transporter activity
Parent terms: is a thiamine transmembrane transporter activity; is a organophosphate ester transmembrane transporter activity; is a quaternary ammonium group transmembrane transporter activity
Aspect: molecular function
Evidence codes: IBA biological aspect of ancestor; IEA electronic annotation

Genes annotated directly (2):
- Tpc2 (Thiamine pyrophosphate carrier protein 2): enables, IBA
- Tpc1 (Thiamine pyrophosphate carrier protein 1): enables, IBA; IEA
